Relations of Homo sapiens GATA2 in curated interaction databases, through Pathway Commons

GATA2 interacts with ACTL6A (IntAct/BioGRID) [PMID 35140242]; ADAMTSL4 (IntAct/BioGRID) [PMID 25416956]; AKT1 (BioGRID/HPRD) [PMID 15837948]; ARID1A (IntAct/BioGRID) [PMID 35140242]; ARID1B (IntAct/BioGRID) [PMID 35140242]; ARID2 (IntAct/BioGRID) [PMID 35140242]; ARID3A (IntAct/BioGRID) [PMID 35140242]; ARID3B (IntAct/BioGRID) [PMID 35140242]; ARID4B (IntAct/BioGRID) [PMID 35140242]; ARID5B (IntAct/BioGRID) [PMID 35140242]; ASXL2 (IntAct/BioGRID) [PMID 35140242]; ATXN1 (IntAct/BioGRID) [PMID 35140242]; ATXN1L (IntAct/BioGRID) [PMID 35140242]; BANF1 (IntAct/BioGRID) [PMID 35140242]; BAP1 (IntAct/BioGRID) [PMID 35140242]; BCL7A (IntAct/BioGRID) [PMID 35140242]; BCL7C (IntAct/BioGRID) [PMID 35140242]; BCL9 (IntAct/BioGRID) [PMID 35140242]; BCOR (IntAct/BioGRID) [PMID 35140242]; BMI1 (BioGRID) [PMID 24457600]; BRD7 (IntAct/BioGRID) [PMID 35140242]; BRMS1L (IntAct/BioGRID) [PMID 35140242]; CCNA2 (BioGRID) [PMID 17255359]; CDK1 (BioGRID) [PMID 25670854]; CDK2 (BioGRID) [PMID 17255359].
GATA2 interacts with CDK4 (BioGRID) [PMID 17255359]; CEBPA (HPRD) [PMID 1563207]; CHAT (IntAct) [PMID 32814053]; CHD6 (IntAct/BioGRID) [PMID 35140242]; CHD7 (IntAct/BioGRID) [PMID 35140242]; CIC (IntAct/BioGRID) [PMID 35140242]; COP1 (BioGRID) [PMID 36251994]; CREBBP (IntAct/DIP/BioGRID) [PMID 18250304, 35140242]; CUL1 (BioGRID) [PMID 25670854]; CUX1 (IntAct/BioGRID) [PMID 35140242]; CYSRT1 (IntAct/BioGRID) [PMID 32296183]; DCAF7 (IntAct/BioGRID) [PMID 35140242]; DDB1 (IntAct/BioGRID) [PMID 35140242]; DLD (IntAct/BioGRID) [PMID 35140242]; DNTTIP1 (IntAct/BioGRID) [PMID 35140242]; DPF1 (IntAct/BioGRID) [PMID 35140242]; DPF2 (IntAct/BioGRID) [PMID 35140242]; EHMT1 (IntAct/BioGRID) [PMID 35140242]; EHMT2 (IntAct/BioGRID) [PMID 35140242]; ELAVL1 (BioGRID) [PMID 19322201]; EMD (IntAct/BioGRID) [PMID 35140242]; EP300 (IntAct/BioGRID/HPRD) [PMID 11278891, 15001660, 35140242]; EYA4 (IntAct/BioGRID) [PMID 35140242]; FBRS (IntAct/BioGRID) [PMID 35140242]; FBRSL1 (IntAct/BioGRID) [PMID 35140242].
GATA2 interacts with FBXW7 (BioGRID) [PMID 25670854]; FGFR3 (IntAct) [PMID 32814053]; FHL3 (IntAct/BioGRID) [PMID 25416956, 31515488]; FOXC1 (IntAct/BioGRID) [PMID 35140242]; FOXP1 (IntAct/BioGRID) [PMID 35140242]; GATA1 (HPRD) [PMID 7568177]; GATA3 (IntAct/BioGRID) [PMID 35140242]; GOLGA2 (IntAct/BioGRID) [PMID 25416956, 31515488]; GRHL1 (IntAct) [PMID 35013237]; GRN (IntAct) [PMID 32814053]; GSE1 (IntAct/BioGRID) [PMID 35140242]; H4C1 (BioGRID) [PMID 30804502]; H4C11 (BioGRID) [PMID 30804502]; H4C12 (BioGRID) [PMID 30804502]; H4C13 (BioGRID) [PMID 30804502]; H4C14 (BioGRID) [PMID 30804502]; H4C15 (BioGRID) [PMID 30804502]; H4C16 (BioGRID) [PMID 30804502]; H4C2 (BioGRID) [PMID 30804502]; H4C3 (BioGRID) [PMID 30804502]; H4C4 (BioGRID) [PMID 30804502]; H4C5 (BioGRID) [PMID 30804502]; H4C6 (BioGRID) [PMID 30804502]; H4C8 (BioGRID) [PMID 30804502]; H4C9 (BioGRID) [PMID 30804502].
GATA2 interacts with HDAC1 (IntAct/DIP) [PMID 18250304]; HDAC3 (BioGRID/HPRD) [PMID 11567998]; HDAC5 (BioGRID/HPRD) [PMID 11567998]; HHEX (HPRD) [PMID 15016828]; HIF1A (HPRD) [PMID 11278891]; HIVEP1 (IntAct/BioGRID) [PMID 35140242]; HMG20A (IntAct/BioGRID) [PMID 35140242]; HMG20B (IntAct/BioGRID) [PMID 35140242]; HSPD1 (IntAct/BioGRID) [PMID 35140242]; IKZF3 (IntAct/BioGRID) [PMID 35140242]; IMPDH1 (IntAct/BioGRID) [PMID 28514442, 33961781]; IMPDH2 (IntAct/BioGRID) [PMID 35140242]; JUN (BioGRID/HPRD) [PMID 11278891]; KAT2A (BioGRID) [PMID 15001660]; KAT6A (BioGRID) [PMID 35140242]; KDM1A (IntAct/BioGRID) [PMID 35140242]; KDM2B (IntAct/BioGRID) [PMID 35140242]; KDM6A (IntAct/BioGRID) [PMID 35140242]; KMT2C (IntAct/BioGRID) [PMID 35140242]; KMT2D (IntAct/BioGRID) [PMID 35140242]; KRT40 (IntAct/BioGRID) [PMID 25416956]; KRTAP10-3 (BioGRID) [PMID 25416956]; KRTAP10-9 (IntAct/BioGRID) [PMID 25416956]; KRTAP11-1 (IntAct/BioGRID) [PMID 32296183]; KRTAP13-3 (IntAct/BioGRID) [PMID 32296183].
GATA2 interacts with KRTAP21-2 (IntAct/BioGRID) [PMID 32296183]; KRTAP3-1 (IntAct/BioGRID) [PMID 32296183]; KRTAP6-3 (BioGRID) [PMID 32296183]; KRTAP7-1 (IntAct/BioGRID) [PMID 32296183]; KRTAP8-1 (IntAct/BioGRID) [PMID 32296183]; LDB1 (IntAct/BioGRID) [PMID 35140242]; LGALS3BP (IntAct/BioGRID) [PMID 35140242]; LMO2 (BioGRID/HPRD) [PMID 7568177]; LONP1 (IntAct/BioGRID) [PMID 35140242]; MAPK1 (HPRD) [PMID 7876160]; MARS1 (IntAct/BioGRID) [PMID 35140242]; MDFI (IntAct/BioGRID) [PMID 25416956, 31515488]; MED1 (BioGRID) [PMID 16396960]; MIDEAS (IntAct/BioGRID) [PMID 35140242]; MORC4 (IntAct/BioGRID) [PMID 35140242]; MSX2 (IntAct/BioGRID) [PMID 32296183]; MYCN (BioGRID) [PMID 35013218]; NCOA3 (IntAct/BioGRID) [PMID 35140242]; NCOA6 (IntAct/BioGRID) [PMID 35140242]; NCOR1 (IntAct/BioGRID) [PMID 35140242]; NCOR2 (IntAct/BioGRID) [PMID 35140242]; NFIA (IntAct/BioGRID) [PMID 35140242]; NFIB (IntAct/BioGRID) [PMID 35140242]; NFIC (IntAct/BioGRID) [PMID 35140242]; NIPBL (IntAct/BioGRID) [PMID 35140242].
GATA2 interacts with NOTCH2NLA (IntAct/BioGRID) [PMID 25416956, 31515488]; NR2C2 (BioGRID) [PMID 30463901]; NR2F2 (IntAct/DIP) [PMID 18250317]; PAGR1 (IntAct/BioGRID) [PMID 35140242]; PAX5 (BioGRID) [PMID 35140242]; PAXIP1 (IntAct/BioGRID) [PMID 35140242]; PBRM1 (IntAct/BioGRID) [PMID 35140242]; PCGF1 (IntAct/BioGRID) [PMID 35140242]; PCGF5 (IntAct/BioGRID) [PMID 35140242]; PIAS1 (IntAct/BioGRID) [PMID 35140242]; PML (BioGRID/HPRD) [PMID 10938104]; POU1F1 (BioGRID/HPRD) [PMID 10367888, 16396960]; POU2AF1 (IntAct/BioGRID) [PMID 20211142]; PRR12 (IntAct/BioGRID) [PMID 35140242]; PRR20A (BioGRID) [PMID 25416956]; PRR20B (BioGRID) [PMID 25416956]; PRR20C (IntAct/BioGRID) [PMID 25416956]; PRR20D (BioGRID) [PMID 25416956]; PRR20E (BioGRID) [PMID 25416956]; PRRC2B (IntAct/BioGRID) [PMID 35140242]; PRSS1 (IntAct/BioGRID) [PMID 35140242]; PSMA3 (IntAct/BioGRID) [PMID 25416956, 31515488]; QSER1 (IntAct/BioGRID) [PMID 35140242]; RARA (HPRD) [PMID 10938104, 15254248]; RBBP5 (IntAct/BioGRID) [PMID 35140242].
GATA2 interacts with RBPMS (IntAct/BioGRID) [PMID 32296183]; RBX1 (BioGRID) [PMID 25670854]; RCOR1 (IntAct/BioGRID) [PMID 35140242]; RCOR3 (IntAct/BioGRID) [PMID 35140242]; RING1 (IntAct/BioGRID) [PMID 35140242]; RNF11 (IntAct) [PMID 32814053]; RNF2 (IntAct/BioGRID) [PMID 35140242]; RPS24 (IntAct/BioGRID) [PMID 35140242]; RXRA (HPRD) [PMID 15254248]; RYBP (IntAct/BioGRID) [PMID 35140242]; SALL1 (IntAct/BioGRID) [PMID 35140242]; SAP130 (IntAct/BioGRID) [PMID 35140242]; SATB1 (IntAct/BioGRID) [PMID 35140242]; SATB2 (IntAct/BioGRID) [PMID 35140242]; SINHCAF (IntAct/BioGRID) [PMID 35140242]; SIX4 (IntAct/BioGRID) [PMID 35140242]; SKP1 (IntAct/BioGRID) [PMID 25670854, 35140242]; SMAD4 (IntAct/BioGRID) [PMID 20211142, 21988832]; SMARCA2 (IntAct/BioGRID) [PMID 35140242]; SMARCA4 (IntAct/BioGRID) [PMID 35140242]; SMARCB1 (IntAct/BioGRID) [PMID 35140242]; SMARCC1 (IntAct/BioGRID) [PMID 35140242]; SMARCC2 (IntAct/BioGRID) [PMID 35140242]; SMARCD1 (IntAct/BioGRID) [PMID 35140242]; SMARCD2 (IntAct/BioGRID) [PMID 35140242].
GATA2 interacts with SMARCE1 (IntAct/BioGRID) [PMID 35140242]; SNRPD3 (IntAct/BioGRID) [PMID 30021884]; SPI1 (IntAct/DIP/BioGRID/HPRD) [PMID 10364157, 10411939, 18250304]; SPTAN1 (IntAct/BioGRID) [PMID 35140242]; SS18 (IntAct/BioGRID) [PMID 35140242]; SSBP1 (IntAct/BioGRID) [PMID 35140242]; SSBP2 (IntAct/BioGRID) [PMID 35140242]; SSBP3 (IntAct/BioGRID) [PMID 35140242]; SSX2 (BioGRID) [PMID 35140242]; SSX2B (BioGRID) [PMID 35140242]; STAT3 (HPRD) [PMID 15673499]; TAL1 (IntAct/BioGRID/HPRD) [PMID 7568177]; TBL1X (IntAct/BioGRID) [PMID 35140242]; TBL1XR1 (IntAct/BioGRID) [PMID 35140242]; TCF3 (IntAct/HPRD) [PMID 7568177]; TCF7L2 (IntAct/BioGRID) [PMID 35140242]; TLE1 (IntAct/BioGRID) [PMID 35140242]; TLE3 (IntAct/BioGRID) [PMID 35140242]; TLE4 (IntAct/BioGRID) [PMID 35140242]; TLE5 (IntAct/BioGRID) [PMID 35140242]; TNIP2 (BioGRID) [PMID 27609421]; TOP3B (BioGRID) [PMID 35748872]; TRAF1 (IntAct/BioGRID) [PMID 25416956]; TRAPPC10 (IntAct/BioGRID) [PMID 28514442, 33961781]; TRAPPC4 (IntAct/BioGRID) [PMID 28514442, 33961781].
GATA2 interacts with TRAPPC9 (IntAct/BioGRID) [PMID 28514442, 33961781]; TRIM23 (IntAct/BioGRID) [PMID 25416956, 31515488]; TRIM24 (IntAct/BioGRID) [PMID 35140242]; TRPS1 (IntAct/BioGRID) [PMID 35140242]; WFS1 (IntAct) [PMID 32814053]; WIZ (IntAct/BioGRID) [PMID 35140242]; YAF2 (IntAct/BioGRID) [PMID 35140242]; ZBTB16 (BioGRID/HPRD) [PMID 11964310]; ZBTB32 (IntAct/BioGRID/HPRD) [PMID 11964310, 20211142]; ZBTB9 (IntAct/BioGRID) [PMID 35140242]; ZEB1 (IntAct/BioGRID) [PMID 35140242]; ZEB2 (IntAct/BioGRID) [PMID 35140242]; ZFHX3 (IntAct/BioGRID) [PMID 35140242]; ZFHX4 (IntAct/BioGRID) [PMID 35140242]; ZFPM1 (IntAct/BioGRID/HPRD) [PMID 12483298, 28514442, 33961781]; ZFPM2 (IntAct/BioGRID) [PMID 35140242]; ZNF281 (IntAct/BioGRID) [PMID 35140242]; ZNF503 (IntAct/BioGRID) [PMID 35140242]; ZNF516 (IntAct/BioGRID) [PMID 35140242]; ZNF536 (IntAct/BioGRID) [PMID 35140242]; ZNF608 (IntAct/BioGRID) [PMID 35140242]; ZNF609 (IntAct/BioGRID) [PMID 35140242]; ZNF644 (IntAct/BioGRID) [PMID 35140242]; ZNF703 (IntAct/BioGRID) [PMID 35140242]; ZUP1 (BioGRID) [PMID 29576527].